# Olfactory receptors, family 2 (OR2)

Organism: Homo sapiens
Source: HGNC gene groups

Members (113):
OR2E1P, OR2T4, OR2B11, OR2W1, OR2S2, OR2T11, OR2A7, OR2T27, OR2AS1P, OR2X1P, OR2M7, OR2J3, OR2AF1P, OR2N1P, OR2A3P, OR2J4P, OR2C3, OR2H1, OR2B4P, OR2G6, OR2AT2P, OR2B2, OR2F1, OR2BH1P, OR2T10,
OR2G1P, OR2V1, OR2D3, OR2A14, OR2M4, OR2L8, OR2T8, OR2A9P, OR2T35, OR2T29, OR2M1P, OR2R1P, OR2AL1P, OR2Z1, OR2T33, OR2Y1, OR2U1P, OR2T3, OR2T6, OR2L6P, OR2W3, OR2S1P, OR2B8, OR2H4P, OR2A12,
OR2AH1P, OR2AG2, OR2J1, OR2AT4, OR2A4, OR2T34, OR2A1, OR2A13P, OR2T7, OR2A42, OR2W5, OR2M5, OR2L2, OR2AG1, OR2L1P, OR2L5, OR2B6, OR2B3, OR2V2, OR2A20P, OR2T12, OR2B7P, OR2AP1, OR2AD1P, OR2AK2,
OR2T1, OR2I1, OR2K2, OR2T5, OR2W6P, OR2L9P, OR2T32P, OR2AQ1P, OR2H5P, OR2AT1P, OR2Q1P, OR2C1, OR2AS2P, OR2T2, OR2U2P, OR2J2, OR2AM1P, OR2W4P, OR2W2P, OR2D2, OR2H2, OR2A15P, OR2A25, OR2A2, OR2M2,
OR2G2, OR2AO1P, OR2AI1P, OR2AJ1, OR2G3, OR2M3, OR2P1P, OR2L13, OR2F2, OR2AE1, OR2A41P, OR2L3, OR2A5

Identifier: HGNC group 149
Parent terms: subgroup of Olfactory receptors (OR)
